GO term: base-excision repair, AP site formation via deaminated base removal
Species: Rattus norvegicus
Database: Gene Ontology annotations
Description: A base-excision repair, AP site formation process occurring via excision of a deaminated base.
Identifier: GO:0097510
Parent terms: is a base-excision repair, AP site formation
Aspect: biological process
Evidence codes: IBA biological aspect of ancestor; IEA electronic annotation; ISO sequence orthology

Genes annotated directly (1):
- Ung (uracil-DNA glycosylase): involved in, IBA; IEA; ISO
